BL2293 (EDC4)
Homo sapiens, Harmonizome dataset NURSA Protein Complexes

Set type: protein complex
Association: protein-protein complex associations by identification of protein in complex recovered using IP-MS
Measurement: protein complex by immuno-precipitation followed by mass spectrometry

Genes (187):
ACTB, ACTL6A, ALYREF, AMY1B, AP3S1, ARHGEF2, ARID1B, B3GLCT, BCL2L12, BLOC1S4, C14orf93, C4A, CCT4, CCT8, CDC16, CELSR1, CHD4, CLTC, CNOT9, CST4, DCD, DCP1A, DDB1, DDX39A, DDX5,
DES, DIDO1, DLAT, DMAP1, DNAH5, DNALI1, DNM2, DNM3, DSG1, DSP, DYNC1LI1, DYNLL2, EDC3, EDC4, EEF1A1, EEF1A2, EEF1G, EIF4A1, ELOA, EP400, EPRS1, FBXO11, FEN1, FHL3, FIS1,
FLNA, FRMPD3, GATAD2B, GPHN, GTF2I, GTF3C5, H2AC8, HDAC1, HNRNPA1, HNRNPK, HNRNPM, HNRNPR, HNRNPU, HRNR, HSP90AA1, HSP90AB1, HSP90B1, HSPA1A, HSPA1B, HSPA1L, HSPA5, HSPA8, HSPB1, HSPD1, IARS1,
IFI16, ILF3, IQGAP1, KARS1, KIF20B, KIF5C, KIFAP3, KIFC1, LARS1, LIG1, LMNA, MAD1L1, MAGED2, MAP2K1, MAP2K2, MATR3, MGA, MRGBP, MYH9, NACC1, NDRG1, NHERF1, NPM1, NUCLEOLIN, NUMA1,
PABPC1, PARP1, PCBP1, PCBP2, PCMT1, PCMTD1, PML, PPP1CB, PPP6R1, PRB2, PRB3, PRB4, PRDX1, PRKDC, PRPF19, PTBP1, PUF60, RAB1A, RAB5A, RBBP4, RFC2, RFC3, RFC4, RFC5, RIF1,
RPA1, RPL11, RPL12, RPL18, RPL19, RPL22, RPL28, RPL29, RPL7, RPL8, RPLP0, RPLP1, RPLP2, RPS13, RPS27A, RPS3, RPS8, RUVBL1, RUVBL2, RXRB, SEPTIN10, SEPTIN2, SEPTIN7, SEPTIN9, SERPINB8,
SF3A3, SFPQ, SGF29, SHROOM3, SMARCA4, SMARCC1, SMARCC2, SMARCE1, SNRPA1, SP1, SPTAN1, SQSTM1, SRP14, TAF10, TANC2, TARDBP, TBC1D7, TOP2A, TP53BP1, TPR, TRA2A, TRIM21, TRIM28, TRIP13, TRRAP,
TSC1, TSC2, TUBA1B, TUBA1C, TUBA3E, TUBA4A, TUBB, TUBB4B, UBR5, VARS1, VIM, YWHAG
